participate
Homo sapiens, Harmonizome dataset GeneRIF Biological Term Annotations

Set type: biological term
Association: gene-biological term associations from literature-supported statements describing functions of genes
Measurement: association by literature curation

Genes (760):
IL13, TNFSF18, CD34, PPP5C, BSG, GSTK1, HSPB8, DNA2, KCNJ8, GDNF, CYP11B2, DSG1, TOP1, IL10, DNM1, CDKN1A, TERC, CCL17, PRKG1, H2BC8, CHMP4B, SRSF1, SCN3B, PPM1A, MAP2,
HYAL2, NDRG1, RING1, ERCC8, PDCD6IP, CD9, CCL2, ITGB3, C3AR1, CXCR5, TNFSF13, ANGPT4, IFNAR1, MADCAM1, TRIM29, NES, BDKRB2, XPA, CTSL, AGT, ADIPOQ, IGF1, ICOSLG, EBAG9, NR3C2,
RUVBL1, VPS4A, CTLA4, ILK, NT5E, IL15, SIM2, IFNGR2, CDH1, C1QC, NEIL1, ALOX15, RARRES1, HK2, CLSPN, ADRB2, C1QBP, SGK1, KCNE1, ADAM19, SMARCA2, CA9, TGM2, PLCH1, CDC42SE2,
PSMC3IP, TBC1D4, CCNE1, NOD1, GPSM1, TNFSF10, CD14, TNFSF11, ATP6V0A2, IGFBP2, YY1, CTNNB1, H2BC21, BDKRB1, IGF2, ELN, NPM1, CFI, NOS3, HEPH, ACTN2, CCL18, NOTCH1, WASF3, EDNRA,
BRCC3, JAG2, TIA1, PRKCA, NAT2, H2BC7, YBX1, VCAN, ARID1A, CAPN2, DAP3, PDGFB, VIL1, CD40LG, FHL2, TPSAB1, KCNN4, RPA1, HOXA13, SLC9A1, HTRA1, TMOD1, MIF, NFKB1, CD1E,
CCNL1, RUNX2, SLC14A1, EPOR, JAK2, TNFRSF4, ATM, F10, FASLG, SHH, NPHP4, CASP3, KLK1, RUNX1T1, CCND1, TRPV1, ACKR1, VASP, ERCC3, MAGED1, ST2, GSTM2, CLDN5, EDNRB, CFLAR,
MPDZ, CD80, MIR30A, TLN1, AGTR1, IL17F, PTGS2, FASN, CEBPD, ITPR1, HNF4A, THY1, WFS1, NFYC, FLOT1, KLF6, ATRIP, VEGFA, SLAMF1, CHEK1, ZHX2, DUSP6, NFIC, ANKS1B, NCBP1,
SYK, APLP2, TOR1A, CISD1, PPARA, AKAP13, C1QA, MMP13, MIR155, SLBP, CXCL10, HNRNPA3, UFD1, ALOX5, APLP1, FKBP10, CX3CL1, DSC1, ATG16L1, SPTB, RECQL, NRXN1, NRP1, PCK1, PAOX,
LMNB1, STYK1, ERCC2, WASL, ANXA2, CNTNAP2, SPP1, PIN1, F3, TLR4, PAX5, VWF, COL17A1, AP2M1, RPS6KA6, MIR135A1, GTF2H5, EIF2AK2, AGTR2, NTNG2, ATXN3, ATF4, HTT, SFRP1, RETN,
TRAPPC2, IFNG, KCNH1, MIR200A, TP63, NR3C1, DCLRE1C, PTP4A3, GNRH2, ADAMTS13, SLC11A1, KLK5, DOP1B, SERPINC1, TXN, RELA, UBE2I, KRAS, COL16A1, MMP2, H2AZ1, SCNN1A, DMP1, PINK1, SMARCB1,
GHITM, TNFSF4, MAPK14, ZNF469, DCD, MYC, MIR132, AOC3, PLTP, MYB, GATA4, GREM1, AGER, PRKCG, HAVCR2, UHRF2, XRCC3, PTK2, ATP1A1, DAB2, F12, CLEC4A, PRKCI, PTPN23, LDLRAP1,
E2F1, RHOA, MAPK3, CASP14, ABCG5, TERT, RET, MCPH1, MMP1, CASP1, BMI1, AQP1, ADPRS, HAP1, LTF, TGFBR2, CXCL8, FOXO3, CXCR2, DCN, ATR, TFPI2, IL18R1, C5, PCLAF,
TRABD2B, PRKCB, TRPC7, MIR146A, HLA-G, ELAVL1, SELP, APEX1, CBL, GRINA, SNX2, IL6, ESR2, ITGA4, CFTR, ATP5F1B, NPC1L1, EGFR, THBS1, GADD45A, SEPTIN1, PAFAH1B2, IL31, PRKDC, STAP2,
CHRD, ESM1, AIRE, GHRL, BRAF, TGFB1, CAV1, GDE1, TIAM1, GNA13, ITGB2, KIT, CD4, VAV2, WAS, PSMC3, CHERP, VAMP3, TFRC, PAK6, DDX41, ITGA2, CSNK2A1, UPF1, VEGFD,
CTSB, CD164, APOBEC3G, BAK1, NTN1, FCGR3A, KLRK1, CADM1, UTS2, SOST, PDCD6, CD36, PTEN, CIAPIN1, IRAK1, TNF, ITGB1, CYP3A4, ANXA5, RND3, PRDM5, SFTPA1, BRMS1, TP53BP1, HPX,
MIR200C, ZAP70, MYH9, RAD9B, NOS1, DEFB4A, PPARG, CYSLTR2, NUMB, ITCH, MTOR, FHOD1, NID1, TRPV4, CXCL12, GSTO1, ANGPT1, LILRB1, TPM3, ITPKB, GAPDH, SLC2A1, BAX, CAV3, VIPR1,
SLC11A2, POLD4, HMGB1, SIVA1, CCL5, PCBP2, POLD3, ANXA6, GHRH, HPSE, TMBIM6, LAMC2, FEN1, SREBF1, NFYB, ACP1, PECAM1, IFNGR1, PRL, CNR1, ITGAV, SLC12A5, SFN, MDK, BRCA2,
PARP1, PADI2, SOX2, LGI1, AR, TPMT, CDH5, LHX1, CEMP1, SNAP23, MAPT, BRCA1, CTSS, HAMP, AGRP, EHMT2, TLR2, EFEMP2, SPHK1, CCL19, KCNIP2, PLA2G2A, TGM3, WWOX, NID2,
CXCR3, SRSF3, CCN2, F2, LUM, IL17A, TNFRSF21, SHBG, H3C2, ADAMTS4, RAD9A, ACTN3, TCP1, CHRNA7, HNRNPD, VCAM1, APOE, ATP6V1E1, NFYA, CCR2, CTSK, MPST, MUCL1, UTRN, SERPINE2,
NUCB2, APP, MAGEA1, APLF, SQSTM1, HTR7, CDKN2A, SMARCA4, ADAM10, NFE2L2, HLA-C, TNFRSF11B, UPF3B, HMOX1, KHDRBS3, ACE, MMP9, PRKCZ, KTN1, PDGFA, HIF1A, FAS, PREPL, HEXIM1, CITED2,
LNPEP, SLC6A4, G6PD, TMBIM4, GSTZ1, HGF, THOC1, ITGA5, CASP8, RFWD3, FFAR4, BLM, SSBP1, BIRC5, TRPC6, MIR124-1, CDC6, QRFP, ANGPT2, SGK3, CAMP, AIF1, UBAP1, FOXP3, LAMB3,
PDCD1LG2, CCL23, MYD88, H2BC4, MCAM, PCNA, STAT3, LRRC4C, MIR143, PRF1, CNR2, PDE3B, GCM1, AKAP5, IFNL3, BCL2L11, PTK6, AKT1, RUNX1, KLK6, REN, UPF3A, CDX2, PDE4A, CLEC7A,
BSND, IL22, HBEGF, PPARGC1A, SERPINE1, IL1B, MET, FLG, SEL1L, SUZ12, NHERF2, CERS2, SERPINA1, RNASE2, ADAM17, CYP2C19, IL33, IVL, APOA1, PIM2, PNN, JUN, CLINT1, ACE2, ABCG8,
ATL1, H2BC6, ARL2, FANCD2, GZMB, LMNA, ENPP2, COIL, FANCI, KCNH2, SRC, FGF23, KCNE2, PIK3CA, PLA2G6, NABP1, ERVW-1, HTRA2, CHMP5, SOX9, FOXA2, TNFRSF1B, MYO18A, KIR2DL4, HNF1B,
CCL4, CD40, NABP2, CTSD, BAD, PGF, CXCR4, RTN4, NCBP2, SLC12A2, NCR2, MIR200B, ST6GAL1, RAB11FIP1, KERA, JAK1, USP8, EZH2, P2RX1, CAMKMT, TAF4, RASSF1, ADAM28, GSTA2, VIM,
MTAP, KCNMA1, TOP2A, IL11, VTCN1, CD274, MIR331, TARDBP, BBS4, CD1B, WDR26, CALR, IRS4, MAPK1, H2BC10, RP1, SDCBP, NPSR1, CCR5, TRPC1, PML, RPS6KA3, CHRNA4, GRK5, PNPLA2,
TMBIM1, GIT1, SFTPB, CAMK2G, SSTR2, TP53, SCARB1, LAMA3, RUNX3, TCF4, BDNF, SPDEF, RAB11A, PGR, NPR1, APOA2, COL18A1, ERBB2, IL6R, SFTPD, CHRFAM7A, CHMP3, SCRIB, CIRBP, FGF2,
F8, FAIM2, BTRC, CMA1, WNT5A, DHX9, BAG3, WRN, LDLR, ESR1, MDM2, PLG, SEMA3A, KCNJ15, SGK2, SNCA, GCC2, NAT1, TCF7L2, FOXH1, CXCL13, STAG2, ADCY2, IL5, ZEB1,
DLC1, SLC9A7, MIRLET7A1, PLN, MCRS1, RASGRP1, CARD8, ICAM1, CDH2, KLK7, SNAI1, SH3BP2, KDR, ENDOG, NOTCH3, TRPC3, PXDN, ANPEP, NCAM1, DSP, NOS2, PXK, GIT2, CXCR1, KLF4,
CLTC, PDCD1, CCR7, RAC1, DYSF, PNPLA3, SOD2, GSK3B, NEDD4, AREG, CD82, MPO, NECTIN1, ADCYAP1R1, STAG1, JAG1, BCL3, KLK14, VIP, POU2F1, ANXA1, ABCA1, PES1, PNPLA4, SP1,
RTN3, PACRG, TLR1, UCN, SLC5A8, TIMP1, CASP9, GSTO2, HMGA2, EDN1
